# anencephaly

Organism: Homo sapiens
Source: Rat Genome Database disease ontology annotations
Evidence codes: EXP inferred from experiment; IAGP association of genotype and phenotype; ISO sequence orthology; ISS sequence or structural similarity

A congenital nervous system abnormality characterized by failure of the anterior neuropore to close resulting in partial or complete absence of the cranial vault accompanied by absence of overlying tissues, including the brain and cerebral hemispheres, skull and scalp.

Genes annotated directly (8):
- ALX1 (ALX homeobox 1): ISO PMID:8673125
- CC2D2A (coiled-coil and C2 domain containing 2A): IAGP from ClinVar PMID:25741868
- CECR2 (CECR2 histone acetyl-lysine reader): ISS from MouseDO
- EFNA5 (ephrin A5): ISS from MouseDO
- LMO4 (LIM domain only 4): ISS from MouseDO
- MTRR (5-methyltetrahydrofolate-homocysteine methyltransferase reductase): susceptibility, IAGP PMID:26045171
- RPGRIP1L (RPGRIP1 like): IAGP PMID:17558409
- TRIM36 (tripartite motif containing 36): EXP from CTD; IAGP from ClinVar

Further genes annotated to more specific terms (8):
CEP55 FLVCR2 MTHFD1 MTHFR MTR NDE1 NUAK2 WDR81

Identifier: DOID:0060668
Synonyms: anencephalia; anencephalias; anencephalus; ANPH; aprosencephalies; Aprosencephaly
Parent terms: is a neural tube defect; is a congenital nervous system abnormality; is a Abnormalities, Severe Teratoid
Child terms with annotated genes: hydranencephaly (4); Folate-Sensitive Neural Tube Defects (4); Anencephaly 2 (1); Anencephaly 1 (1)
